Organism: Drosophila melanogaster
Source: Gene Ontology annotations
Aspect: biological process
Evidence codes: IBA biological aspect of ancestor; IDA direct assay; IEA electronic annotation; TAS traceable author statement

Genes annotated directly (5):
- CG3165 (uncharacterized protein): involved in, IBA
- DNaseII (Deoxyribonuclease II): involved in, TAS PMID:14644493
- mus81 (mus81): involved in, IEA
- Ude (Uracil-DNA degrading factor): involved in, IDA PMID:17306761
- CG6833 (uncharacterized protein): involved in, IBA

Further genes annotated to more specific terms (17):
CG14118, CG14062, Drep1, CG12917, CG14120, Tengl3, Tengl2, CG33346, Tengl4, Drep4, Tengl1, CG3819, EndoG, CG6839, Sid, Dcr-2, Dcr-1

GO term: DNA catabolic process
The cellular DNA metabolic process resulting in the breakdown of DNA, deoxyribonucleic acid, one of the two main types of nucleic acid, consisting of a long unbranched macromolecule formed from one or two strands of linked deoxyribonucleotides, the 3'-phosphate group of each constituent deoxyribonucleotide being joined in 3',5'-phosphodiester linkage to the 5'-hydroxyl group of the deoxyribose moiety of the next one.
Identifier: GO:0006308
Synonyms: DNA breakdown; DNA catabolism; DNA degradation
Parent terms: is a DNA metabolic process; is a nucleic acid catabolic process
Child terms with annotated genes: apoptotic DNA fragmentation (18); mitochondrial DNA catabolic process (1)
